# PMC1570177__F1

Organism: Homo sapiens
Source: Harmonizome dataset PFOCR Pathway Figure Associations 2024
Set type: pathway
Association: protein-pathway associations extracted from figures in published literature
Measurement: association by literature curation

Mathematical Modeling Identifies Inhibitors of Apoptosis as Mediators of Positive Feedback and Bistability (Pathway Figure Optical Character Recognition, )

Genes (9):
- APAF1 (apoptotic peptidase activating factor 1)
- CASP9 (caspase 9)
- C9 (complement C9)
- CASP8 (caspase 8)
- BID (BH3 interacting domain death agonist)
- CASP3 (caspase 3)
- XIAP (X-linked inhibitor of apoptosis)
- C3 (complement C3)
- BAX (BCL2 associated X, apoptosis regulator)

Study: PMC1570177
Link: https://pfocr.wikipathways.org/figures/PMC1570177__F1.html
